calyx of Held
Sus scrofa, Gene Ontology annotations

The terminal specialization of a calyciferous axon which forms large synapses in the mammalian auditory central nervous system.

Identifier: GO:0044305
Parent terms: is a axon terminus
Aspect: cellular component
Evidence codes: IEA electronic annotation

Genes annotated directly: is active in, IEA (7):
ACTB, ACTG1, CPLX1, CPLX2, ITSN1, PRKCG, TSPOAP1
